# CBX3 (chromobox 3) (part 4 of 4)

Organism: Homo sapiens
Source: TFLink, small- and large-scale evidence

Targets, continued:
ATAD3A, DYNLT2, ZSWIM3, RPRD1B, HTRA2, HEPH, BHLHE40, MRPS35, AHR, SPAG9, SLC66A1, TSPAN16, GNL1, ATP11B, UTP3, RNF20, NFIL3, GGPS1, ALCAM, ERH, ZBTB34, TSPAN1, MARCHF7, MDK, DCLK1,
PLPPR1, NANS, REXO4, ARMC1, PDE4C, NKAPD1, ZNF726, PSMD14, KCP, CUL4A, RPS6, ZNF41, PLK2, UHMK1, DICER1, ZIC2, ZNF200, ZNF219, C9orf43, TDRD6, PRRC2C, PPIP5K2, SVOP, PIGA, PPFIA1,
MCUR1, METTL9, SLC25A46, GLE1, LBH, CACYBP, AFF3, THAP12, RNF6, PDE4D, GTF2H4, GPC3, MLH3, NYAP1, TMEM126A, CTDSP2, SCIN, PCDHGA12, GABARAPL2, ATRIP, B3GALT6, OR11A1, TRAF4, CDCA7, CYP4F3,
GUF1, DPF2, ACOT7, SFPQ, TMEM121, ELFN1, ABCD1, NHERF1, GPIHBP1, LYN, ZBTB39, MFAP2, ALOX12, CHTF18, ATP6V0A4, CISD3, ATAD3B, KYAT1, FKBP10, COMMD1, BCAT1, STAMBPL1, SF3B3, DUSP1, CCDC138,
MRPS23, FTSJ1, BRCA2, TMBIM1, C6orf136, HINFP, KCNH5, TBC1D32, SKP1, SLC39A11, RAP1GAP, KRAS, TFCP2L1, EHBP1, FCGR2A, ADAT2, AK1, NXT2, CPNE5, ZNF280C, NRAS, MAPKBP1, CDHR4, ATP8B3, DCAF8,
CEP19, SCNN1A, LMNB1, AP2A2, FAM13A, LRRC34, IGLV9-49, GTF3C4, TCIRG1, COQ3, ZNF480, ARMCX5, ARHGAP21, CDC7, ZC3H4, FBXO32, EXT2, PHACTR1, ACBD7, IFRD2, GID4, C9orf85, ZNF671, RPL10A, PRAME,
SIRT7, ENPP5, ITSN1, KCNQ2, MT-ND3, RPS26, ABCA13, MYO1D, NOAZFP, TRPT1, SEC22B, ZNF777, SLFN14, DNAJB9, ZNF140, AKT2, WHAMM, STK25, RUSF1, TRIL, SEPTIN2, BBS7, ANTKMT, PSMB4, COPB2,
PRR5L, IKZF5, NDUFAF8, RAB34, MPRIP, STAM2, ATPSCKMT, EPHB3, RNF121, DEF6, EGR3, STIM2, NDUFB3, UBALD2, CSNK2A1, PAF1, FAM131C, PRDM1, TLE5, TLCD5, PRDM12, EPHA5, CIMIP6, ADPRS, TOR2A,
CYTH4, SMG5, PKD2L2, KIAA0319L, DIRAS1, PRXL2A, SIRT2, DDX54, CENPV, CREBZF, NCOR2, MCL1, HIKESHI, SHC1, PJVK, KRT77, ELOVL5, ETS2, CREB3, HBQ1, CHRNA10, FBXW5, RAB5IF, HIPK1, CFAP298-TCP10L,
RNASE11, DDX24, KIF18B, FYCO1, HACL2, NKX6-3, ZSCAN29, ACTR6, NGRN, HERC5, TNFSF15, BABAM1, SPTB, GTPBP3, FZD8, APOC1, MRPS25, CYB5B, CCL27, SLC35A5, THNSL1, ATP8B2, CNNM2, MLF1, DPH7,
PHLPP1, PCF11, CCDC22, SMIM12, DHX33, MACROH2A1, TBCE, DKC1, MACIR, VASN, XPNPEP1, IFT70A, TMEM187, SAV1, TRMT2B, ZNF487, CNBP, SEMA3E, RBKS, XYLT2, VIPR1, UBXN8, RECQL, SRSF6, SCAF8,
RPL5, SYF2, FOXN2, REV1, NDUFV3, RBBP8, GNPDA2, AAAS, ISG15, SPARC, HEXB, MSL3, ERO1B, KDM4B, OTOA, ARID3B, SMARCD2, DZIP1L, TCF4, EIF4EBP2, SIDT1, ZNF442, ZNF534, VTN, ST7,
RHOD, CFAP46, ZNF596, OR6N1, RREB1, AK2, KIAA0319, UBN2, PUS7L, BLOC1S1, TRAPPC2, PDE1A, KY, ZNF292, PABIR1, CHAT, DNAJB11, CDH23, RPL37A, UMPS, LIG3, NRIP3, MCCC2, ATF5, FAM219B,
PAX8, POU2F1, OSGEPL1, SFT2D1, ARMH3, MTRES1, GRK1, RCCD1, MUC15, SUPT3H, RFX1, MPO, ZNF786, PPP1R3B, RBM18, GCGR, SAMD10, RNF40, SYT5, SERPINI2, SETMAR, CUEDC1, FAAP20, UNK, RSPH6A,
PIN4, PDCD10, GRB2, SLC6A17, PLAU, HS3ST1, SPTLC2, PLCG1, PSMB9, MORN1, DENND2B, P2RY1, UCN, TMIGD3, AFG3L2, CHST2, ASPM, DOLK, RFTN1, NFKB1, MED1, CEP131, TMED2, YAE1, RNF25,
LMBRD2, LRCH4, ZNF136, PLCD1, WDSUB1, ADGRF3, IGLV4-60, AGAP3, KRT4, DLGAP4, CCNA2, EFCAB10, CC2D2B, RNF38, CHAF1B, MAGI2, LDHA, NAXE, IQCN, TDRD12, N4BP2L2, VEPH1, TM4SF1, MPP2, HSD17B2,
POU2F2, RFC5, GEMIN7, IFT80, ELAC2, CD70, SAE1, FAM185A, TMPPE, PPP3CC, PDZD8, ITM2C, SLC38A12, IRAK2, TXNRD2, CLPTM1, COMMD2, ZBTB12, EXOSC1, SNRNP200, EIF3G, SYT14, OSCAR, GPR37L1, INTS6L,
WDR19, DDX46, ERMARD, MECOM, NLRX1, CORO7-PAM16, MTMR2, UAP1, ARL6, SLC7A8, PHOSPHO1, BTNL9, DTL, HNRNPF, ATP5MJ, CARS2, SNAP29, ELOC, ADH4, PFDN4, XPO5, RSPO4, ALOX5, SPACA6, ADAMTS6,
FAM193B, PCDHB10, PLXNB2, LACRT, SDR42E1, RGS12, CLPX, WBP11, MACC1, CD36, PHYHD1, TCF19, CARD19, WASF1, HMGA1, HECTD1, MAGOHB, CCNE2, CHMP4C, DECR2, NUS1, ACSM3, CHN1, EVI2B, LGI4,
IL20, CCDC7, TMEM87B, DNAJC6, CCDC68, MTA2, KIF21A, H2BC5, HUS1B, KRI1, ATP6AP1L, JKAMP, IL1RAP, BLTP3B, DPH2, POU4F1, FAM194C, TBC1D22B, SPEG, ZNF570, TRIM27, USP24, ADAM11, SAMD4A, SEZ6,
TRGV1, IRAG2, AGTPBP1, GRIA1, SMARCD3, IREB2, HSF1, SNW1, ELAVL4, PDE11A, FIRRM, MRFAP1, NTN4, OARD1, SOCS1, PMFBP1, S100A3, TXN2, ZNF879, ZNF225, RNF170, NME1, APOD, KLHDC8B, PGLYRP2,
GADD45G, NSD3, BEGAIN, GARIN1B, NOL7, STAB2, APPL2, TOMM40, DLK2, TRIM32, TRA2A, BTRC, CYB561D1, POU6F2, WDR43, PGK2, EFNA1, DGKQ, PSPH, PNO1, NYAP2, HNRNPUL1, IDUA, WAPL, PRKCI,
S1PR2, BAZ2A, KIF22, METTL2A, SCAND3, TET1, CRIP2, C5orf22, COL1A1, CARD8, TNFRSF10D, GTPBP1, LOXL1, ESRRB, DOCK4, CCDC150, REXO2, ZSCAN31, EPCAM, COL12A1, DNAJC16, IFT46, HMOX2, OAS3, TMCO6,
ATG3, TDRD3, SNAI2, AMBRA1, PPARD, FSTL4, IFITM3, HEXD, ANKFN1, KBTBD8, CDC123, ROR2, UCK2, CAV2, ULBP3, LAMB2, ZNF718, SCRIB, ATOX1, SNX3, TXLNA, MRPL16, KLHL27, MRPL51, PLAAT3,
DYRK1B, PMEL, STIP1, JMJD1C, HPCAL1, COX7B, IFT52, SEPTIN9, PNPLA4, POFUT4, NELFB, CLGN, ANKRD30B, SMPD4, APBA1, SLC25A19, ARHGEF3, HYI, PRKCE, ZNF77, SACK1E, LMAN2, NME7, BLVRB, DONSON,
COX17, FBXL4, EIF4E2, EHD4, MRPL35, ABHD3, PPP1R9B, SHOC1, SLC7A13, ANGPTL4, ELL3, RAB3C, DRAP1, WNK2, FOXS1, TOLLIP, ECPAS, TPT1, ZFR2, GSTK1, USP42, ITGA7, PSMB6, TRIM63, TMX2,
ZNF491, POC1B, TPRA1, SLC28A1, SLC16A6, LACC1, FAABTP, PCK2, FASTK, KDELR2, LTBP2, PHTF2, NEK10, KCND1, SRSF5, TTC19, PSMD6, AQR, NAGPA, GABRB3, BMPR2, NUP54, GADD45B, SPC24, KRTAP2-4,
MYEOV, MISFA, CD99, XIRP2, UNC79, KCNC3, LEPROT, FAAH, ARHGAP26, PPP1R15B, DOP1B, KRT23, STT3B, RAB6A, CLIC4, KLHDC8A, CAD, MYL6B, MFAP3, PTPN7, RPS17, SLC60A1, NCS1, PTCD2, BRD3,
PLEKHG7, MMP10, SPATA24, ELOVL2, ZNF724, NUDT11, CLASRP, C21orf58, GARIN2, ARMH1, UBA3, SLC25A36, PLAGL2, RPL17, PTPRK, NUMB, FHIP1A, ACP6, PTPN18, HMCN1, ALDH2, FAM3C, FLT3, RRN3, NKAIN4,
TARBP1, EIF4EBP1, KRT72, SNRPD3, NUP62CL, GINS1, IGLV3-21, NOTCH1, CACTIN, DUSP11, TBL1XR1, MAP6D1, ZNF474, COQ9, ACLY, APAF1, TSHR, ACRV1, ZGRF1, PSMG1, LRRC28, CAPN2, OOSP2, NCAPD3, CCDC32,
ZFP3, TMCC2, BLCAP, ARFIP2, UBE2F, ABCA8, TRMT2A, PRKN, ADCY3, ENY2, GHRH, ZBTB7B, NMNAT1, MAB21L2, PRRT1B, APC, TMEM41B, NUP153, EML2, MOCS3, SEPTIN12, PIGL, HERC3, NOP53, LYPD1,
PHAF1, GGA1, TMEM190, CDK3, DNAJB13, CEP68, GINS3, KRTAP10-5, CNPY3, DDX60, TPGS2, IER3IP1, PEX26, BCL2L11, PCDHGA4, ARPP21, GPR35, TRAPPC13, KIAA0040, GRPEL1, SLC25A53, ANKRD23, AFM, UBE2W, OSBPL10,
EFNB2, RUFY4, ABL1, SMARCA2, VRK2, TEX14, NDUFS6, ZNF501, BPNT1, CD274, EVA1C, TOPORS, SERAC1, RAB7A, TMBIM6, DNAAF8, SERINC5, KPNA3, ODAD1, PIGH, TJAP1, FKSG49, IDS, RBMS3, ANAPC7,
HDAC10, VSIG10L, PALB2, PLAT, MAT2A, MXRA5, PSEN2, PIGZ, CHMP7, FOLH1, ZNF385B, INSR, BORA, PRNP, CACNA1F, ZSCAN30, TMA16, RNASE7, VAMP3, OR52A1, BMAL2, ST8SIA6, ARMC10, TMEM108, NDC1,
MORC2, ATP10D, EDN1, PPM1F, ANO3, PSTPIP2, SPNS1, TRIB1, KLRC1, KLHL7, TINCR, EBPL, HSPE1-MOB4, PGRMC2, SRD5A3, RHEBL1, FAN1, FUNDC2, GTF3C1, CKS2, STAG2, GABRA6, PDE7A, FNBP4, GJC2,
UBXN6, RPL13A, FBRS, LRIF1, MED18, RPL7, AP2S1, YBX2, FOXF1, ITGB1, SYNE2, AK8, ZNF14, ZNF74, DNAJA4, PCLAF, ZNF280D, TIMMDC1, ITGAV, SKIL, TMEM145, PRPF38A, ONECUT2, SCN8A, TRAM1,
HRAS, CHIT1, TFIP11, PTPN6, SNX19, MARK3, HDHD3, CKM, SLC61A1, EML1, GFI1B, AEN, FRRS1, HBE1, STXBP5L, SLC35H1, TAF1B, GPER1, ETV5, PCDHGA6, BAP1, CTBS, RMC1, TBC1D13, CARHSP1,
TMEM14B, HNRNPA1, SLC30A6, ADCK5, ATF2, BICD2, SMARCC2, HBS1L, SLC35E2A, AK9, BICDL1, QTRT2, NCAN, IL13RA1, MXD3, ANKS3, UBAP2, PAIP2B, AJAP1, STK32A, POMGNT1, HAUS2, PGK1, TBK1, CCNH,
ZBTB10, ZNF707, GPR160, ZNF221, ANKRD16, MOB1A, EREG, RAB23, ZNF547, ALG10, ERG28, KLK13, TRAF3IP2, MTFR1L, MYCL, MNX1, GCSAML, RRM2, TSTD3P, AOC1, SP4, LDHD, AJUBA, YBX3, ADAMTS9,
TIMM10, SFT2D2, EXOC7, RAP1A, APLP1, TMEM52B, ASNS, DYNC1LI1, ZNF672, C2orf76, LYLDT1, LYRM7, TBX6, STK40, ZNF281, LMOD1, ZNF496, RBM25, NUBP2, AUNIP, AASDHPPT, C1GALT1C1, SCG3, MAGOH, CA13,
UVRAG, TATDN2, PELI1, RHOF, GBE1, ZDHHC7, ZBTB38, HYKK, SPMIP4, CACNB2, SLC4A2, MOSPD1, SLC27A4, EHHADH, DNALI1, TCP1, NDUFS4, IGLV11-55, TMEM150B, KCNK12, OR51B5, CTDP1, PCDHGA8, PGS1, OR8A1,
SP3, SLC25A44, SEPHS2, GAS2, COL22A1, MICAL1, ATG16L1, DNAAF6, RCL1, PDSS1, EOLA1, OFD1, RYR3, DUSP10, HS1BP3, CEP83, TNS3, ATP5F1E, TBXAS1, PSMD8, TBC1D17, HIF1A, SDHAF1, WWC1, H3C1,
CDK4, POM121C, CEP72, UBA2, TXNL4A, ASB11, HOOK3, SGPP1, YWHAB, GLIPR1L2, PAAF1, GLG1, SLC35A2, PDCD11, CCSAP, BCKDK, USP1, CCDC137, DUSP16, ZNF543, NXF1, ECHS1, SUMO3, MPND, CYCS,
UBE3D, RNF187, SUOX, ZC2HC1C, CCAR2, RTBDN, FGF1, TEAD3, ZNF33B, CA2, GGNBP2, CXXC4, GPR108, COTL1, EIF4A2, TOP2A, ZBED8, CLEC3B, FAM78B, ZNF334, NUTM1, RPL18, DNAH14, GTF2E2, NCKAP1L,
INIP, SMYD5, GPR21, RAP2A, ZNF846, ILKAP, FOXA1, ACOT13, APOOL, FRAT2, TNFRSF10B, KCND2, SDAD1, DTYMK, SARS2, MICAL3, ALDH3B1, TMEM106B, TRAPPC8, SBNO2, SF3B6, ARRDC2, FOXJ3, CMTM4, KRTAP6-3,
PKLR, ZNF771, ZNF781, ANKIB1, CMTM6, RIOK2, TP53BP2, CCDC71L, HCN1, ARHGDIA, MTHFD2L, MBOAT7, POU5F2, HADHB, DHX30, PTGES3, PGAM1, XPR1, PHF5A, ZFP30, HDAC8, ANKRD13D, LENG8, PTGS1, WNT1,
BBLN, TNFAIP1, SERPINA3, TBP, DNASE1, CHRNA4, SMURF2, JCHAIN, PTGER3, ALOX12B, CCR5, SPG7, MAP4K2, NKRF, PLK4, ZBTB21, DKFZp434P228, KIN, TMEM212, AMZ2, GON7, ATF6B, ZNF524, TRDMT1, AP4S1,
ZBTB42, ALG1, ILF3, GPR87, PDCD6, ZNF555, TMEM117, GTF2E1, DHX15, PCYT1B, DNAJB2, SNRPC, COQ5, C18orf63, TNNT2, GPR152, RPP25, C2orf92, CDS2, DCP1A, GRAP2, NTRK3, CLASP2, ZFP14, KEL,
HMMR, RACGAP1, CGB2, SELL, GLYATL1B, TNNT1, SPINT2, XRCC1, CHML, E2F3, AK3, FAM135B, NUP42, MKRN2, CKLF, FBXL8, PCBP1, OCLN, NUTF2, LRRC27, CNEP1R1, SLC40A1, FBXO9, RING1, DNAI1,
TRBV29-1, TNS1, RPL24, CPED1, DPY30, IL17B, ZNF76, TUBB4B, HSCB, LACTB, DFFA, HYCC2, PRSS38, HEXIM1, ATP9B, CLVS1, MIIP, ALDH3B2, VPS35L, CAPN7, MCM8, ULK4, ACP2, FLG2, SKP2,
SLC39A8, RHBDF2, MIS18A, PDCL, PLIN5, PRRC2A, TMEM138, TMEM51, GNB2, PUS3, FAM76B, NFKBIE, CNN1, ERV3-1, GTF2IRD1, WSB1, LMAN1L, CCDC149, PGBD4, MAP4K5, TAF1C, CMC4, HGH1, ZNF789, GFM1,
STAT3, FEZ1, ZNF502, BNIP1, SIAE, CEBPE, CENPQ, PPP1CC, MC4R, CNKSR3, TEX35, POR, RPL41, LARP1, TUBB, PPP1R1B, BICD1, PET100, ARL2BP, ESCO2, RNF151, COPE, AGBL2, YBX1, RBBP4,
CYFIP2, TBC1D31, METTL18, ZNF404, SPECC1, SIDT2, FCHSD2, CFAP99, IPO5, PEX5L, SAXO2, PCDHB12, VPS37D, CDKN3, SUMF2, ACSF2, ARVCF, NAIF1, ANKHD1, POLK, FAM135A, SRRT, REC114, CEP104, PSMD5,
VPS37A, MED28, COL21A1, GPALPP1, ARHGAP30, ANO6, SMCP, ZFAND5, HTATIP2, MTIF2, GAGE10, LYZ, GPR149, KIF15, PRR23C, TUFT1, SREK1IP1, G3BP1, NOL8, UNC13A, TFEB, SSBP1, JAK2, PLS1, KCNS3,
SRGAP2, LSP1, CLN8, CENPS, CYS1, ERICH1, NFATC2, CNST, RWDD4, SEC63, POLE2, DOHH, ZNF420, ANP32B, BICRA, TMEM18, SLC16A5, MFN2, SLC10A3, GJD4, PADI2, RNPEPL1, TMEM186, GPRC5B, CMTM7,
UFD1, ZNF92, ADAM17, MMRN2, MDGA1, KIAA0232, CRYBG3, FBXO16, WDR4, TREX2, CLPTM1L, TBL2, CHMP2A, TSPAN8, RXYLT1, GHSR, IRAK1BP1, WDR83OS, GCK, AXL, BAZ2B, GOT2, CDC26, RTF2, PRDM15,
ARHGAP19, BNIP3L, SNAI3, INO80B, CAMK2D, NAPA, UBLCP1, DSCAML1, TRIM23, POLD1, ANXA11, C20orf203, ZNF250, SMCHD1, CCDC9B, LRTOMT, PLBD1, ELOVL3, MGAM, ZNF512, PRDX5, HARS2, ABHD16A, ZNF215, IZUMO1,
TECPR2, THPO, KDM4A, ZFYVE19, SLC18A1, TRAF7, TRIM67, ANKH, H2BC3, INO80E, ANKRD13C-DT, PIGM, HMGA2, KXD1, CRPPA, C5orf58, CRTAP, KNSTRN, AKR1E2, ZNF843, NARF, IL9R, STX12, IDE, RRP15,
RPL34, MBLAC2, RGS3, BIRC3, ZNF26, PROSER3, KIAA1958, TG, KDM4E, USP49, GIGYF1, TBXA2R, C10orf143, BTBD10, CFAP58, RPL7L1, MAGI3, POLR1G, OLIG1, ZNF142, EPM2A, IVNS1ABP, RPRD1A, SRRM1, AIFM1,
GUCA1C, INO80C, ANKRD17, PRAF2, LSM3, DYM, PLEKHB1, ICE2, BRAT1, TRIR, MYH9, TPR, IRS1, CERS1, LRP12, CCDC15, THAP7, INPP4B, VSTM2L, CLPSL2, OR4C13, CYB5R5, TNNI3, CCDC167, TRPC4,
H2AC12, POU5F1, SLC20A1, MROH1, EIF2S2, RPL36AL, PSMG3, MAZ, TOGARAM1, ALG11, YPEL1, TUT1, OR6M1, GFUS, TOX4, RTRAF, ATP1B3, CREB3L4, SNN, BEND7, ALDOA, LAPTM5, RPS3A, SNX6, BSX,
MPDU1, KCNMB4, ATL1, USP28, EGFL7, DNM3, NEDD4, NKAP, MYL2, ACER3, SLAIN2, USP17L23, SLC39A4, MEX3D, NSMCE4A, GRHPR, INCA1, ZNF761, DBI, SEC61B, CCDC28A, CYSRT1, ACSL1, FIBCD1, VAPA,
ZNF546, TNNI3K, GIT1, NDUFC2-KCTD14, E2F7, NSDHL, C15orf40, SUSD1, CDYL, DNAAF3, DNAJC12, FCHO1, EYA3, TMC8, MS4A4E, SSX2IP, ZNF766, POLR2E, CRCP, ARSK, MBD1, WIZ, AP5B1, TRMT61B, WNT4,
TRERF1, PLD4, VIM, IWS1, KCTD16, NCEH1, ALDOB, CSDE1, AKAP13, UTP18, PDGFA, ANKRD53, SCP2, TMCC3, MKI67, ESAM, RTN1, FASTKD3, SUPT6H, OXR1, VCPKMT, SACM1L, CELF5, STARD4, KCTD20,
STX17, SNRNP35, STK38L, TNFSF12, LAG3, CHRND, MTHFS, RUFY1, MCM3, SIRT5, PRKAR1B, ANTXR2, TFB2M, SELPLG, TRABD2A, PEDS1, RELA, PYCR2, DAZAP1, RNF139, NACC1, PLEKHG1, SLC9A8, EPB41L1, ZSCAN32,
SLC37A3, ZNRF1, PTPDC1, PYGM, SCARF2, PCMTD2, RNF130, MTFR2, CYSTM1, CDH10, TGFA, SZRD1, POLH, CHURC1, CACNG5, PNMT, GFER, SOS1, LAMTOR4, VWA7, ODF2, ENPP2, QSER1, IL1R1, TDRD10,
DGCR6L, SERINC3, CNTD1, CDC42BPA, SLC1A5, MIB1, FGFR3, IQCE, SEM1, ZNF844, PLXND1, LHX3, ATP6V1D, GGA3, TMEM50A, PAAT, CCDC57, MRPS11, CTSV, CCNT1, TIMM23B, NMT2, SUB1, TEC, SMTN,
PIGK, ARHGEF19, MSANTD4, UROC1, CWC15, ZNF581, ARL5B, MGA, PSD4, AGL, SYP, TMEM191C, MS4A2, YARS1, INKA1, WRN, PPM1K, MRPS14, BRWD1, KLHDC10, RFX4, MBOAT4, TRUB2, ADAM29, ZNF554,
APP, ZNF540, DROSHA, ANXA2, INPP5B, ETNK2, FAM91A1, PLEKHJ1, TMEM208, TIMM10B, METAP2, ATP6V0E1, FBXL20, LAMTOR2, AMOTL2, OTUD3, ZDHHC3, TMEM167B, RAB11B, COX5A, RAX2, ACTR1B, TTF2, BOD1, PIK3CA,
TMEM185B, NCKAP1, PYURF, TRAF6, CCDC40, MIPEP, USP3, KCNE2, LTBP1, DLEU1, DNA2, MKRN3, ANKRD39, MAGEA12, MRPL20, PPP1R14C, PRR14, WIF1, ALS2, TPMT, MAGI1, POMT1, DRC10, NTPCR, VPS18,
PEX11B, TCF24, PPM1E, CILP2, LSM14B, DNAJA3, SOAT1, GET3, FANCD2, ATXN7L1, RFX7, CAMK1, SLC6A1, KTI12, FOXO6, SYT1, NFX1, LEAP2, ALDH4A1, TATDN3, FXYD3, AUP1, ABHD11, CPAP, FOXP1,
GAPDH, MAGEC2, EML4, PCK1, SCAMP3, CT62, KRTAP10-11, SAGE1, MVB12A, DIPK2A, AP1M1, LZTR1, GRIN2B, SYVN1, RPLP0, FBXO48, AGRN, LARS1, RAB11FIP3, DYDC1, MYADML2, ICA1, PPP1R3C, ATP13A1, CPSF1,
RNFT1, BIRC5, C14orf93, EPHB4, NBPF3, FAM149B1, IGSF8, MS4A13, TOR1A, ZFP41, SLC9B2, RNF31, ASAP1, RNMT, NDE1, CA10, IDH1, ILDR1, CLEC4F, DDOST, GCNT1, CR1L, DMWD, SPRED3, CHAMP1,
LEMD3, GRIN3B, TCAF1, ZNF586, KIAA0586, IGHJ3, NID2, ARMC3, ALOXE3, CHTF8, PARL, FETUB, PCP4L1, MCAT, RHOT2, SPRR2A, CPXM1, RPP40, SPMIP3, NUP133, GOLGA7, PSMB2, TRIM3, GPR3, MTSS2,
SPHK2, KIAA0825, LYRM4, PABPN1, GLA, TRAV12-1, MAF1, PTPRB, FANCM, ALDH6A1, C3orf86P, PPBP, ENC1, CYB561, HACE1, ZFP42, ZNF578, FBXO6, SGK3, HSPB2-C11orf52, SRD5A1, ARRDC1, RPS3, SGSM3, PER3,
QTGAL, CCDC71, RASGEF1A, UNC93B1, TKT, PHF21A, KRT80, DYNLT1, MXD1, TBC1D22A, ESYT2, CIAPIN1, NEUROG1, CLN6, SNRNP70, SCN1B, ZBTB3, ZNF277, BACH1, WWP2, KIF16B, PCDHGA11, REX1BD, IDH3B, BNC1,
NR3C1, NUP214, DHX8, CALHM6, RARS2, GSTCD, PRIM2, POC5, ENPP3, ATXN7L3, POLA1, TMEM70, USP7, IER2, UBE2V2, CASS4, CNOT2, FICD, NUP93, FKBP1B, PCSK6, BLTP2, ISOC2, RETREG3, TMEM127,
EED, DDX25, ADPRM, P2RY12, AFMID, SLC6A8, NLRP14, CPLANE1, TCTA, SRL, TRIM52, CAMKK1, TGFBR2, CUL7, NUP88, GNPAT, USP20, EPB42, ZNF614, C4orf51, NR1D1, DGKB, BLOC1S4, RAB1B, SRCAP,
CDC14A, ITGB3BP, ELAVL1, MTG1, PEAR1, USP11, CCT6B, YWHAE, PXYLP1, CAVIN3, USH1G, C7orf25, UNC13D, FBN3, RGS14, FUT3, CDHR1, MRPL14, KIF2A, ZNFX1, GANAB, NTHL1, CYP2D6, KCNH4, EFEMP2,
DNAJB14, NR2C2, RMND5A, SUDS3, SLC51B, ATG2A, KCNH8, POLR2K, SNAP91, UBALD1, VARS2, HEATR3, SMIM14, BACH2, RILP, CDK7, CCDC82, IQCF3, KCNN4, HTR1A, TJP2, ADD2, GLMP, CDC42SE1, QTRT1,
CASP3, LPP, PPA2, YIPF4, SKIC3, USP4, PTPN1, GTF2A2, IGLV3-12, DIAPH1, SLC6A19, CASZ1, SLC22A11, SLC39A1, LGALS3BP, PLXNA2, KMT2C, PROP1, POLR2A, LILRB3, ADCY10, ERGIC2, MYO9B, ZC3H15, KPNA4,
LRRC23, EBF4, PNN, ZNF823, KCNJ8, HCFC1R1, MED13L, TMEM43, PRH1, MRTFB, POLE3, MTMR10, RAP2B, RTN4R, RIOX2, RHOB, ANTXR1, ABCC1, CYP26A1, TIGD6, MDH1B, SPATA2L, CETN1, SH3GLB1, RAB24,
PHLDB3, ABCA9, KCNH6, TM2D1, RPLP1, DISC1, DDX55, S100A1, CDC5L, CHSY1, NAA80, NDUFA5, ATP5MF, MAST4, PRKACB, VAMP8, IFT140, PSMC5, TCFL5, NPLOC4, BCOR, MAN1A2, BKGD, ASCC2, SLC19A1,
UXT, DDX39B, HSPA4L, ATF7IP, MRPL9, TGM2, MOB3C, CHD7, IFNAR1, REEP5, HOXA10, ANKRD10, OSGIN2, FOXN4, GABPB1, GDF1, FBRSL1, RDH10, DHDDS, TPTE, PARP9, PUF60, TRIM21, CHERP, COPRS,
GOLGA3, ACTRT3, TELO2, STX4, HSP90AA1, CADPS2, TRIM28, ADGRE5, DNAI7, HOXD1, GRID1, MYT1L, ZNF354C, OLR1, COG8, MBOAT2, CCT5, GPN3, C6orf62, FGF21, NFE2, RBM34, GOLGA1, ASAH2B, COX7A2L,
STX1A, CD53, AVEN, CIT, TESK2, SYT7, IL6, SAT1, MUC12, TMEM222, RBM27, MCUB, RALA, RUNX3, VGF, KDM2B, TEX22, SAP30, DDX60L, TMEM229B, PIK3CB, RIC1, TMEM164, ULK2, CAMKK2,
XTBD1, ASPSCR1, ACOT6, NEU3, SLC38A6, GATA1, SLX4, SUSD4, PRDM7, FBXW11, ITGA11, KIF14, TESPA1, HERC4, NDEL1, MMP17, NDUFB11, OPN1SW, CLEC2D, RACK1, PITPNA, HAL, PSRC1, ZNF827, BRSK2,
JAK1, HOGA1, ZNF324B, FURIN, PPP2R5C, APOLD1, GPD1L, PSPN, AKAP6, ESR2, DCTN1, LMNB2, CLEC2L, MRPL38, TCF3, CSTA, C10orf53, ATE1, GET1, PURG, VSIR, GAK, AIM2, PPP2R1A, DAPK1,
TRIP13, SVBP, NCOA7, CANX, RUSC2, RNF2, SYT11, CD300LG, VPS52, MRPS31, NAALADL1, FUT7, KRTAP2-2, TECR, POLQ, MDM4, SSX1, ARHGEF37, RPH3A, SLC25A10, QRSL1, RAE1, ATP6V1G2-DDX39B, ARID5A, AGMO,
B4GALT5, SMPD2, AP4B1, ZSCAN26, ACTR1A, DUSP19, IPO9, ADORA1, ECM1, PCNX4, CCER1, CNTNAP2, SPTY2D1, TTC14, MEX3A, REEP3, GSC2, NAA11, WDR90, SESN3, RPA2, RNF212, ACTG1, IMP4, TMEM259,
ZNF189, GRHL2, SPTBN4, CIAO2B, RSAD1, CD99L2, MYL12A, LZTFL1, NUBP1, TMEM63B, HOXB5, H2AC21, TICAM1, TBC1D25, TUT7, DCPH1, ASIC1, ZNF484, RPS11, PXMP2, C6orf120, TMEM120A, HESX1, MED22, AHCTF1,
DYNLT4, MED20, G6PC3, SPEN, LGALS12, PARP1, CPQ, B3GALT4, CSE1L, RPP21, KIAA1191, SIPA1L3, FCRL3, PDGFRB, CHST11, KRTAP19-7, PPM1H, TSLIG3B, RTCA, NEFH, EXTL2, GPR78, TRAFD1, ZNF619, CASTOR3P,
USP37, TAF4, GATM, TTC32, CTSC, BCL6B, TEX30, LAMA5, ALMS1, TIMM13, ROGDI, NGDN, FEN1, MASP2, TRGJP, TIMM22, SWSAP1, CARD18, HIP1, SCRT1, AKAP9, ITM2A, RIN3, TP53I13, ZKSCAN4,
CFTR, ICAM4, URGCP, MPP1, NAA10, SKAP2, NEUROD4, OCIAD1, TMEM63C, PCDHGA7, EIF4A1, PCGF5, ZBTB44, XRN1, NETO2, PIP5KL1, DCTPP1, PPP1R8, ZBTB14, ADCYAP1, FUCA2, WDFY3, HMBS, SNRPB2, GAD1,
RBMS2, ECT2, SLC35E3, MYO1C, STRA6, DERL3, SULT6B1, TMPRSS12, PGBD2, TTC6, DENND2C, FAM124A, AVL9, CDC37L1, DPM3, NOL12, USP6NL, ZNF569, TPD52L2, KIF5B, SPDL1, HAUS4, RFWD3, BRAF, C6orf52,
SMIM31, TTYH3, P3H1, PEX19, SLC35D2, NFKBIL1, COX7A2, RNF181, CNNM1, SYMPK, STK26, FAM218A, MACROD1, ZNF611, HBD, IFIT2, COL16A1, PSENEN, MYH7B, L3MBTL3, RPL14, TMPRSS11D, ANKRD13A, TOM1L2, CRIP3,
CCN5, GABPB2, POU2F3, RANBP17, WNT5A, SARAF, IPO13, RABL6, MARK2, EFHC1, UROS, ABRAXAS2, FMNL2, PEAK3, ADAMTSL5, MAP3K15, PAGE2B, YPEL5, PSTK, FBXL13, C19orf25, NR4A3, CARD10, WTAP, CASKIN1,
GMEB1, TRMT11, ZRSR2, STYK1, IFI27, BLZF1, UBXN7, IMMT, TRIM8, PEDS1-UBE2V1, CCR7, ZNF180, NR2F6, H2BW1, SKI, YEATS2, EXOSC10, UBR5, FAM78A, RAD51B, MRPS18B, RC3H2, HS2ST1, ERCC8, PTGES2,
KPNB1, RAB3GAP1, ATF3, LMCD1, PTH2R, RPS14, YDJC, POLR2B, YAP1, TCN2, CSRP1, STOM, CD58, PFKFB1, CCNB1, TMEM101, VPS26A, TMEM170B, C14orf119, MRPS5, GPNMB, FHL2, ZNF202, GARIN5A, ANK3,
RSF1, ANKRD63, FAM171A2, TFAM, POLR3GL, GCNT3, TMEM200A, TXN, SLC35D4, MAP3K4, F2RL1, ARL16, ZNF391, ALG6, COLEC11, PPP1R14B, THSD7A, MIPOL1, AKAP7, PROS1, KISS1R, TAB1, IL37, USP13, PIAS3,
RBM4, RIPPLY3, MTOR, THUMPD3, FDX1, ZNF708, ZNF93, DNAAF9, SMARCD1, EPHB6, JAML, CARD11, PCSK4, GRAMD1B, PURA, ILDR2, PHF20L1, REEP6, C1orf198, IQCH, UBE2D4, NRN1, PIDD1, HOXC5, NDUFB5,
SLC39A3, USP31, TUBGCP3, EIF3K, CSNK1G1, PYCR3, PHETA1, GCSH, KCTD11, RAB2B, SUV39H2, MAPK6, NABP1, OR13G1, URB2, FTCDNL1, FAM117A, PLD3, DYNLL1, SRGAP1, TTC9B, HNRNPC, LPAR3, EFNB1, ASRGL1,
PRPF18, FHIP2B, COA6, GSN, GPATCH4, ZNF682, RPL27, ANKMY2, H1-10, L3MBTL1, RPS8, PLK1, ANAPC4, UBE2G2, FCHSD1, ZFAT, LRRC70, ATG4B, LBR, PBX3, NFASC, IGHJ1, PRELID1, CCDC50, RELN,
C11orf71, ARHGEF7, OSBPL8, MB, KCNC4, ZNF321P, DAND5, SP7, CNDP1, METTL5, ACTMAP, PRIM1, LARP1B, PTGFRN, FAM86B1, ZFP92, WDR86, ASTN1, WNK1, ZZZ3, NRP2, TGFB2, ABHD17C, LURAP1L, TMEM220,
TSGA10, SMIM10L1, DOT1L, CORO7, NUDT18, KATNA1, EAF2, PRELID3B, DPYSL3, LIPE, PGGHG, ALG10B, PFN1, ZNF808, TJP1, GPAT4, R3HCC1, DIO1, DDIT4, ACTN4, SRF, LRRC37B, DMBX1, ASGR1, ZCCHC8,
MDH1, ANXA6, RPS6KA5, DYNC1I1, ATP6V0E2, MIOS, GDF5, PDIA3, OLA1, SNCAIP, ULBP2, IRF3, SH3PXD2B, RPL17-C18orf32, DEPDC7, CACNB1, ZNF23, ACTA2, NFRKB, SFXN4, TRIB2, LSM5, ZFYVE21, CCDC117, ANKRD34A,
PIK3C2A, LONRF1, TLE6, TM7SF3, ELOVL1, ZSWIM9, FNBP1, HIRIP3, MAPRE1, QRICH1, RTL8A, KANK1, CCK, AAR2, ATP6AP1, F2RL2, ABCC4, NLRP4, ABCB1, IFI35, COL20A1, PSD, NAGK, RAB3A, GMNN,
TIMM44, SIPA1L2, FOXO3, GRHL1, CD37, ZNF641, ZNF346, PRSS1, HOXC10, CAP1, COMMD3, SPRYD7, ACAD10, KLHDC9, HSBP1, BCAP29, SLC30A7, RBM48, NELFCD, STRADA, MANEA, NEK6, VPS50, USP19, MCF2L,
ZDHHC18, PKMYT1, PPHLN1, TSPYL6, EMB, NAPRT, KLRC2, FMN2, SNAPIN, AP3D1, SBF2, RAD51D, BAZ1B, FRS3, CREB3L2, DCP1B, BIVM, SPRR2E, SURF2, CD33, SIRT3, ZNF729, FNDC3B, WDR91, HIGD2B,
BRI3BP, PHKA2, TSEN54, DNAJC27, KIF3B, IGSF10, EFCAB7, HSD17B1, PTER, CENPO, NCR3LG1, H2AC7, TEAD1, CD3D, SLIRP-OT1, ATAD2B, VAMP2, UBE2A, CINP, THNSL2, CBR4, POP1, GLYAT, CTCF, SDHAF2,
C19orf38, NPHS1, FGF14, ADA2, NDUFB6, LPAR1, GYPC, DYNC1H1, ODF2L, RGS11, WDR89, ZRANB3, DOLPP1, SLCO1B7, KHSRP, HBG2, FXYD7, CFAP418, MT-CO1, TPK1, OSR2, SFMBT2, PACS2, FNDC4, SNRPN,
EXOC3L2, SLC25A33, OGFOD3, POMGNT2, NELFE, ID2, C5orf63, ZNF704, FBH1, PKN3, SANBR, PPP1R3E, MAT2B, SMIM18, CITED2, PCNA, PDZK1, TSLP, NUDT17, SSMEM1, MINPP1, TMEM272, COX20, CRACR2B, NOL3,
SECISBP2L, IKBIP, TIFA, POLD4, SLC35A1, B9D2, LEKR1, PSMC3IP, DMTF1, HDC, SSC5D, FAM216A, HMGXB3, SLC7A2, ZMYND19, BBX, SPTAN1, PRCP, TRIO, AUTS2, UTP11, ARL6IP1, RRP8, NICN1, TTLL11,
CDCA8, ACTL8, ZGPAT, NDC80, CENPW, FLAD1, PLD6, RPL36, INSRR, TMED5, MYD88, REPS1, MEIS2, UBE2B, ZNF888, PAPOLA, UHRF2, EPN1, TLK2, STRIP1, SLC39A14, COX11, ZFPM2, CDCA5, DNTTIP2,
LPIN2, MARCHF8, PARG, PCDHB2, DXO, ZNF620, PIR, FCRLB, PPWD1, NOXA1, METTL4, XBP1, DNMT1, MMS19, FSCN1, DRAM1, DDX39A, OR14A16, TOPAZ1, GOLGA8A, PHC2, CEP126, MRTFA, HSPA5, KTN1,
GFM2, UBA52, LHFPL2, ZNF770, IQGAP1, SLC7A1, HNRNPD, ALDH5A1, SLCO3A1, PFDN1, MFF, THEM4, N4BP2, NUDT4B, ZBTB4, CLCN7, TRNAU1AP, MAPDA, JMJD6, UBR2, WNT3, SLAIN1, ROBO3, TMUB1, ERCC1,
CFAP57, AARSD1, TTLL12, MALT1, TOMM5, KCNC1, APIP, GMEB2, ZNF234, PRMT2, NACC2, SMIM10, DCTN2, TOP3A, EDARADD, FMO3, CAB39, CCL25, ITGA3, CAMSAP1, GXYLT2, AMD1, PHF20, PFDN6, WIPI1,
MAGEF1, KRCC1, ZNHIT2, MED24, MAMDC4, METTL25, SSH2, DCLRE1A, USP10, C1orf87, BIRC6, CABCOCO1, KLK10, MLLT6, DYNLL2, GAMT, NDUFB2, FGD6, DCAF7, OSBP2, LPO, KCTD21, POLG, EIF2A, PTK2B,
CFAP91, TIMP1, GRIK4, PBX1, SIK3, ZNF622, NHLRC3, MIEF2, HNRNPA0, CDC6, CRACD, IGBP1, GNL3, RHEB, AZI2, PLPPR2, CREB5, GK5, SCN7A, RASA1, CILK1, KPTN, CEP350, SMAP1, BORCS8,
MSTO1, KDELR3, MAST2, RPS2, POLR1F, WDR62, PPT2, WDR75, DYNLRB1, HDGFL1, ZNF274, BCL3, FOXP4, RBM4B, GPX5, CALM3, MTX2, ILK, WDR54, SAXO1, PHC3, SQLE, CCDC152, PRORP, LASP1NB,
MAP2, POFUT3, CAPRIN2
